Organism: Rattus norvegicus
Source: miEAA, miRWalk GO mature

microRNAs (6):
- rno-miR-1-3p
- rno-miR-133a-3p
- rno-miR-181a-5p
- rno-miR-26a-5p
- rno-miR-328a-3p
- rno-miR-34a-5p

microRNA set: GO0043198 dendritic shaft
